microRNA set: striated muscle cell development
Species: Homo sapiens
Database: miEAA, miRPathDB GO Biological process mature

microRNAs (19):
- hsa-miR-125a-5p
- hsa-miR-128-1-5p
- hsa-miR-149-5p
- hsa-miR-199a-5p
- hsa-miR-205-5p
- hsa-miR-199a-3p
- hsa-miR-184
- hsa-miR-9-5p
- hsa-miR-34a-5p
- hsa-miR-574-3p
- hsa-miR-206
- hsa-miR-1-3p
- hsa-miR-34c-5p
- hsa-miR-140-5p
- hsa-miR-29a-3p
- hsa-miR-200b-3p
- hsa-miR-200c-3p
- hsa-miR-29b-3p
- hsa-miR-128-2-5p
